Organism: Bos taurus
Source: Gene Ontology annotations
Aspect: molecular function
Evidence codes: IEA electronic annotation

Genes annotated directly (1):
- CRHR1 (corticotropin releasing hormone receptor 1): enables, IEA

GO term: corticotrophin-releasing factor receptor activity
Combining with the corticotrophin-releasing factor family of ligands, including the urocortins, to initiate a change in cell activity.
Identifier: GO:0015056
Parent terms: is a G protein-coupled receptor activity
